Benign Infantile Myoclonic Epilepsy
Homo sapiens, DisGeNET, curated associations

UMLS: C0751120
Class: Disease or Syndrome

Associated genes (8):
- PMP22 (peripheral myelin protein 22): score 0.30; CTD; 1 papers
- POMC (proopiomelanocortin): score 0.30; CTD; 1 papers
- SCN1A (sodium voltage-gated channel alpha subunit 1): score 0.30; CTD; 1 papers
- SCN9A (sodium voltage-gated channel alpha subunit 9): score 0.30; CTD; 0 papers
- STXBP1 (syntaxin binding protein 1): score 0.30; CTD; 1 papers
- RAPGEF2 (Rap guanine nucleotide exchange factor 2): score 0.30; CTD; 1 papers
- TNRC6A (trinucleotide repeat containing adaptor 6A): score 0.30; CTD; 1 papers
- SAMD12 (sterile alpha motif domain containing 12): score 0.30; CTD; 1 papers
